MP:0004837 abnormal neural fold formation
Mus musculus, Enrichr library MGI Mammalian Phenotype 2017

Set type: genes associated with a phenotype

Genes (18):
Vcl Tcof1 Ambra1 Cited2 Disp1 Tcf7l1 Zic2 Poglut1 Fgfr1 Fgf8 Hif1a Jarid2 Mixl1 Mesp1 Gpr161 Smo T Stk11
